PANK1 (Homo sapiens): relations recorded in curated interaction databases

PANK1 interacts with ACADM (BioGRID) [PMID 34133714]; ELAVL1 (BioGRID) [PMID 19322201]; EPHA7 (BioGRID) [PMID 35831314]; HNF4A (BIND) [PMID 14988562]; NENF (BioGRID) [PMID 35831314]; SCD (BioGRID) [PMID 33961781]; YWHAQ (BioGRID) [PMID 15161933]; YWHAZ (IntAct) [PMID 15161933].